Organism: Rattus norvegicus
Source: Gene Ontology annotations
Aspect: biological process
Evidence codes: IEA electronic annotation; ISO sequence orthology

Genes annotated directly (6):
- Pink1 (PTEN induced kinase 1): involved in, IEA; ISO
- Bnip3l (BCL2 interacting protein 3 like): involved in, IEA; ISO
- Parl (presenilin associated, rhomboid-like): involved in, ISO
- Atp5if1 (ATP synthase inhibitory factor subunit 1): involved in, ISO
- Srebf1 (sterol regulatory element binding transcription factor 1): involved in, IEA; ISO
- Cdkn2a (cyclin-dependent kinase inhibitor 2A): involved in, ISO

Further genes annotated to more specific terms (21):
Nol3, Fbxw7, Mapt, Lrrk2, Sh3glb1, Ptpn5, Sirt4, Dnaja1, Bag4, Bbc3, Gsk3a, Pmaip1, Prkaa1, Bag3, Siah3, Tomm7, Tomm70, Adcy10, Hspa1l, Hsph1, C8h11orf65

GO term: regulation of protein localization to mitochondrion
Any process that modulates the frequency, rate or extent of protein localization to mitochondrion.
Identifier: GO:1903747
Parent terms: is a regulation of protein localization
Regulates: regulates protein localization to mitochondrion
Child terms with annotated genes: negative regulation of protein localization to mitochondrion (10); positive regulation of protein localization to mitochondrion (11)
